Gene set: Constipation - Functional
Species: Homo sapiens
Database: Harmonizome dataset DisGeNET Gene-Disease Associations
Link: https://www.disgenet.org/browser/0/1/0/C0401146
Set type: disease
Association: gene-disease associations curated from genetic association studies
Measurement: genetic association by data aggregation from genome-wide association and other genetic association studies

Genes (15):
BDNF, CRP, ESCO2, FGF19, MARCHF7, MLN, NCOA6, PACC1, PAEP, SLC5A1, SPINK4, SST, STC1, SYMPK, TWIST1
